Cell type: basal cell of ureter urothelium, ureter
Species: Homo sapiens
Database: Human Reference Atlas ASCT+B tables
Located in: urothelium of ureter
Organ: ureter

Gene markers (3):
DKK1, KRT5, S100A2
